Organism: Homo sapiens
Source: MSigDB 2026.2.Hs, Human Phenotype Ontology

Members (22):
SH2B1, ADCY5, CACNA1A, KCNMA1, GRIN1, MT-TL2, ATP1A2, SCN8A, RHOBTB2, SCN2A, SPTAN1, ATP1A3, PRRT2, UBR5, MECR, SLC2A1, SLC1A3, KCNQ3, KCNQ2, PDE2A, PNKD, SLC32A1

Gene set: HP_PAROXYSMAL_DYSKINESIA
Paroxysmal dyskinesia. Episodic bouts of involuntary movements with dystonic, choreic, ballistic movements, or a combination thereof. There is no loss of consciousness during the attacks. [https://orcid.org/0000-0002-0736-9199]
Exact source: HP:0007166
